Organism: Canis lupus familiaris
Source: Gene Ontology annotations
Aspect: biological process
Evidence codes: IEA electronic annotation; ISS sequence or structural similarity

Genes annotated directly (1):
- SOX9 (SRY-box transcription factor 9): involved in, ISS

Genes annotated directly: involved in, IEA (11):
- SFRP1 (secreted frizzled related protein 1)
- BMP4 (bone morphogenetic protein 4)
- HEYL (hes related family bHLH transcription factor with YRPW motif like)
- BMPR1A (bone morphogenetic protein receptor type 1A)
- ACVR1 (activin A receptor type 1)
- ADAMTS12 (ADAM metallopeptidase with thrombospondin type 1 motif 12)
- TMEM100 (transmembrane protein 100)
- GDF2 (growth differentiation factor 2)
- DLX1 (distal-less homeobox 1)
- BMPR2 (bone morphogenetic protein receptor type 2)
- BMP7 (bone morphogenetic protein 7)

Further genes annotated to more specific terms (38):
BMP6 CHRD SMURF1 LOC119874537 DLX5 SMAD5 A0A8I3S1A4 DDX5 GDF3 LOC490387 BMP10 GDF6 SACK1G LOC102152602 SCUBE2 SMAD1 DLX3 RGMA TGFBR3 HIVEP1 BMP2 HJV RGMB SMAD6 SMAD9
NOG TMEM119 GDF5 SCUBE3 PDCD4 GDF1 SCUBE1 GDF7 SMAD4 A0A8I3NIL3 USP15 LEFTY1 ATF2

GO term: cellular response to BMP stimulus
Any process that results in a change in state or activity of a cell (in terms of movement, secretion, enzyme production, gene expression, etc.) as a result of a bone morphogenetic protein (BMP) stimulus.
Identifier: GO:0071773
Synonyms: cellular response to bone morphogenetic protein stimulus
Parent terms: is a cellular response to growth factor stimulus; is a response to BMP
Child terms with annotated genes: BMP signaling pathway (45)
